# GOBP_SYNAPSE_MATURATION

Organism: Mus musculus
Source: MSigDB 2026.2.Mm, GO biological process

synapse maturation

Members (54):
Abl2, Adgrb3, Ago2, Anapc2, Arhgef15, Bcan, C1ql2, Camk2b, Ccdc39, Cdc20, Chrdl1, Clstn1, Cntnap1, Cx3cr1, Dab1, Dab2ip, Disc1, Dlgap4, Erbb4, Fgf22, Fgf7, Igsf21, Igsf9, Lnx1, Mdga1,
Mdga2, Nefl, Neurl1a, Neurod2, Nfatc4, Nfia, Nlgn1, Nrg2, Nrn1, Nrxn1, Palm, Pfn1, Pten, Reln, Robo2, Rock1, Rock2, Sdc2, Sema7a, Sez6, Sez6l, Sez6l2, Shank1, Slit2, Snx27,
Sybu, Vezt, Vps35, Ywhaz

Exact source: GO:0060074
